Organism: Homo sapiens
Source: Enrichr library GO Cellular Component 2026
Set type: genes annotated to a Gene Ontology cellular component
Resource: http://www.geneontology.org/

Genes (9):
SOD1 ZC3H14 MAP2 DLG4 HIP1R UHMK1 LRRK2 CDKL5 GRIK3

Gene set: Dendrite Cytoplasm (GO:0032839)
